spermatogenic failure 96
Xenopus tropicalis, Alliance of Genome Resources disease annotations

A spermatogenic failure characterized by male infertility due to nonobstructive azoospermia with reduced numbers of spermatocytes and no spermatids seen in testicular tissue, resulting from apparent arrest of spermatogenesis at the zygotene stage, that has material basis in homozygous mutation in the SPATA22 gene on chromosome 17p13.

Identifier: DOID:0070725
Synonyms: SPGF96
Parent terms: is a autosomal recessive disease; is a spermatogenic failure
Evidence codes: IEA electronic annotation

Associated genes (1):
- spata22 (spermatogenesis associated 22): implicated via orthology, IEA based on SPATA22 (Hsa)
